# Motor Cortex-cluster-PAX6+ LINC01497+ Layer 3-6 GABAergic Neuron

Organism: Homo sapiens
Source: Enrichr library Azimuth 2023
Set type: marker genes of a cell type
Resource: https://azimuth.hubmapconsortium.org/

Genes (9):
- C8orf34 (chromosome 8 open reading frame 34)
- TMEM132D (transmembrane protein 132D)
- LINC01497 (long independently transcribed non-coding RNA 1497)
- TNS3 (tensin 3)
- EGFEM1P (EGF like and EMI domain containing 1, pseudogene)
- EYA1 (EYA transcriptional coactivator and phosphatase 1)
- PAX6 (paired box 6)
- KCNIP4 (potassium voltage-gated channel interacting protein 4)
- PALMD (palmdelphin)
